GO term: ERBB3:ERBB2 complex
Species: Canis lupus familiaris
Database: Gene Ontology annotations
Description: A heterodimeric complex between the tyrosine kinase receptor ERBB2 and a ligand-activated receptor ERBB3. ERBB2, which does not bind any known ligand, is activated through formation of a heterodimer with another ligand-activated ERBB family member such as ERBB3.
Identifier: GO:0038143
Parent terms: is a plasma membrane signaling receptor complex
Aspect: cellular component
Evidence codes: IEA electronic annotation

Genes annotated directly (1):
- ERBB3 (erb-b2 receptor tyrosine kinase 3): part of, IEA
